# WRKY15 (AT2G23320)

Organism: Arabidopsis thaliana
Source: AGRIS AtRegNet

Confirmed direct targets, PMID 25533953 (2):
PHB, CCoAOMT1
